maternal process involved in parturition
Rattus norvegicus, Gene Ontology annotations

A reproductive process occurring in the mother that results in birth.

Identifier: GO:0060137
Parent terms: is a multicellular organismal reproductive process; part of parturition
Aspect: biological process
Evidence codes: IDA direct assay; IEP expression pattern; IMP mutant phenotype; ISO sequence orthology

Genes annotated directly (12):
- Cd55 (CD55 molecule (Cromer blood group)): involved in, IEP PMID:12746283
- Nodal (nodal growth differentiation factor): acts upstream of or within, ISO
- Ccl2 (C-C motif chemokine ligand 2): involved in, IEP PMID:18606702
- Ptger1 (prostaglandin E receptor 1): involved in, IDA PMID:19801535
- Ldoc1 (LDOC1, regulator of NFKB signaling): acts upstream of or within, ISO
- Oxtr (oxytocin receptor): involved in, IEP PMID:18936075
- Ednra (endothelin receptor type A): involved in, IEP PMID:18948426
- Bmal1 (basic helix-loop-helix ARNT like 1): involved in, ISO
- Edn1 (endothelin 1): involved in, IEP PMID:18948426
- Ptafr (platelet-activating factor receptor): involved in, IMP PMID:1849751
- Kalrn (kalirin, RhoGEF kinase): acts upstream of or within, ISO
- Cyp1a1 (cytochrome P450, family 1, subfamily a, polypeptide 1): involved in, IEP PMID:16226747
